NONHSAG044597
Homo sapiens, miEAA, NPInter mature

microRNAs (6):
hsa-miR-130a-3p hsa-miR-23a-3p hsa-miR-23b-3p hsa-miR-23c hsa-miR-33a-3p hsa-miR-33b-3p
